GO term: rescue of stalled cytosolic ribosome
Species: Xenopus tropicalis
Database: Gene Ontology annotations
Description: A process of cytosolic translational elongation that takes place when a cytosolic ribosome has stalled during translation, and results in freeing the ribosome from the stalled translation complex.
Identifier: GO:0072344
Parent terms: is a cytoplasmic translational elongation; is a ribosome disassembly
Child terms with annotated genes: CAT tailing (1)
Aspect: biological process
Evidence codes: IBA biological aspect of ancestor; IEA electronic annotation; ISS sequence or structural similarity

Genes annotated directly (6):
- klhdc10 (kelch domain containing 10): acts upstream of or within, ISS
- skic8 (SKI8 subunit of superkiller complex): acts upstream of or within, ISS
- znf598 (zinc finger protein 598): acts upstream of or within, IEA | involved in, IBA
- ltn1 (listerin E3 ubiquitin protein ligase 1): acts upstream of or within, IEA | involved in, IBA
- usp10 (ubiquitin specific peptidase 10): acts upstream of or within, ISS
- trip4 (thyroid hormone receptor interactor 4): acts upstream of or within, IEA | involved in, IBA

Genes annotated directly: involved in, IBA (6):
hbs1l, nemf, pelo, rack1, rnf25, saysd1
